Chondroitin sulfate biosynthesis
Homo sapiens, Harmonizome dataset Reactome Pathways

The chemical reactions and pathways resulting in the formation of chondroitin sulfate, any member of a group of 10-60 kDa glycosaminoglycans, widely distributed in cartilage and other mammalian connective tissues, the repeat units of which consist of beta-(1,4)-linked D-glucuronyl beta-(1,3)-N-acetyl-D-galactosamine sulfate. (Gene Ontology, GO_0030206)

Link: http://www.reactome.org/PathwayBrowser/#/R-HSA-2022870
Set type: pathway
Association: protein-pathway associations from curated pathways
Measurement: association by literature curation

Genes (20):
CSPG4, VCAN, CHST7, CHST13, BCAN, CHST9, CHST15, CHST12, DCN, CSGALNACT2, CHST11, CSPG5, CHST3, CHSY3, NCAN, BGN, CHSY1, CHPF2, CSGALNACT1, CHPF
